Pyricularia oryzae: curated Gene Ontology annotations
Source: UniProt-GOA
Evidence codes: EXP inferred from experiment; IDA direct assay; IMP mutant phenotype; ISS sequence or structural similarity

MAP kinase activity (molecular function, GO:0004707)
- PMK1 (Mitogen-activated protein kinase PMK1): enables, IDA PMID:8946911

UDP-4-keto-6-deoxy-glucose-3,5-epimerase activity (molecular function, GO:0010489)
- PoMZ_10221 (Bifunctional UDP-4-keto-6-deoxyglucose-3,5-epimerase/-4-reductase): enables, IDA PMID:22102281

UDP-4-keto-rhamnose-4-keto-reductase activity (molecular function, GO:0010490)
- PoMZ_10221: enables, IDA PMID:22102281

UDP-glucose 4,6-dehydratase activity (molecular function, GO:0050377)
- UG46DH (UDP-D-glucose 4,6-dehydratase): enables, IDA PMID:22102281

protein serine kinase activity (molecular function, GO:0106310)
- GSK1 (Glycogen synthase kinase 1): enables, EXP PMID:30776962
- PMK1: enables, EXP PMID:8946911

MAPK cascade (biological process, GO:0000165)
- PMK1: involved in, IDA PMID:8946911

effector-mediated perturbation of host innate immune response by symbiont (biological process, GO:0140404)
- AVR-Pia (AVR-Pia protein): involved in, IDA PMID:25024433

positive regulation of appressorium formation (biological process, GO:0075018)
- PMK1: involved in, IMP PMID:8946911

rhamnose biosynthetic process (biological process, GO:0019300)
- UG46DH: involved in, IDA PMID:22102281
- PoMZ_10221: involved in, IDA PMID:22102281

cytoplasm (cellular component, GO:0005737)
- GSK1: located in, EXP PMID:28424497
- GAS2 (Appressoria-specific virulence factor GAS2): located in, EXP PMID:12215509
- GAS1 (Appressoria-specific virulence factor GAS1): located in, EXP PMID:12215509

nucleus (cellular component, GO:0005634)
- MIG1 (MADS-box MEF2 type transcription factor MIG1): located in, EXP PMID:18344407
- MSTU1 (Cell pattern formation-associated protein MSTU1): located in, ISS
